Organism: Homo sapiens
Source: Harmonizome dataset GeneSigDB Published Gene Signatures
Set type: PubMedID
Association: gene-PubMedID associations by PubMedID of publication reporting gene signature
Measurement: association by data aggregation

Genes (119):
- GPKOW (G-patch domain and KOW motifs)
- ACOT7 (acyl-CoA thioesterase 7)
- RALBP1 (ralA binding protein 1)
- LGALS3 (galectin 3)
- CD9 (CD9 molecule)
- CCL7 (C-C motif chemokine ligand 7)
- MYL4 (myosin light chain 4)
- PLIN2 (perilipin 2)
- RAP1GAP (RAP1 GTPase activating protein)
- IL17RA (interleukin 17 receptor A)
- MICAL2 (microtubule associated monooxygenase, calponin and LIM domain containing 2)
- FCAR (Fc alpha receptor)
- S100A12 (S100 calcium binding protein A12)
- NFE2 (nuclear factor, erythroid 2)
- SOD2 (superoxide dismutase 2)
- S100P (S100 calcium binding protein P)
- MPP1 (MAGUK p55 scaffold protein 1)
- BLVRB (biliverdin reductase B)
- PDZK1IP1 (PDZK1 interacting protein 1)
- SELP (selectin P)
- LHFPL2 (LHFPL tetraspan subfamily member 2)
- IL1RAP (interleukin 1 receptor accessory protein)
- ETS2 (ETS proto-oncogene 2, transcription factor)
- PIP4K2A (phosphatidylinositol-5-phosphate 4-kinase type 2 alpha)
- TMOD1 (tropomodulin 1)
- PLAUR (plasminogen activator, urokinase receptor)
- SLC1A4 (solute carrier family 1 member 4)
- OPTN (optineurin)
- EFCAB13 (EF-hand calcium binding domain 13)
- AQP9 (aquaporin 9)
- PDXK (pyridoxal kinase)
- BAG1 (BAG cochaperone 1)
- HAGH (hydroxyacylglutathione hydrolase)
- NAGPA (N-acetylglucosamine-1-phosphodiester alpha-N-acetylglucosaminidase)
- BSG (basigin (Ok blood group))
- CXCL2 (C-X-C motif chemokine ligand 2)
- SIAH2 (siah E3 ubiquitin protein ligase 2)
- CXCL8 (C-X-C motif chemokine ligand 8)
- IFIT3 (interferon induced protein with tetratricopeptide repeats 3)
- BAX (BCL2 associated X, apoptosis regulator)
- BPGM (bisphosphoglycerate mutase)
- THBD (thrombomodulin)
- ANXA5 (annexin A5)
- GSPT1 (G1 to S phase transition 1)
- IL1R1 (interleukin 1 receptor type 1)
- FOXO3 (forkhead box O3)
- NDUFB7 (NADH:ubiquinone oxidoreductase subunit B7)
- TLR2 (toll like receptor 2)
- TREX1 (three prime repair exonuclease 1)
- IL1RN (interleukin 1 receptor antagonist)
- TSPAN5 (tetraspanin 5)
- REL (REL proto-oncogene, NF-kB subunit)
- CTSL (cathepsin L)
- PNP (purine nucleoside phosphorylase)
- SLC5A6 (solute carrier family 5 member 6)
- GMPR (guanosine monophosphate reductase)
- CTNNAL1 (catenin alpha like 1)
- FBXO7 (F-box protein 7)
- GYPC (glycophorin C (Gerbich blood group))
- BASP1 (brain abundant membrane attached signal protein 1)
- CCR1 (C-C motif chemokine receptor 1)
- XK (X-linked Kx blood group antigen, Kell and VPS13A binding protein)
- IFNAR2 (interferon alpha and beta receptor subunit 2)
- S100A11 (S100 calcium binding protein A11)
- FCGR1A (Fc gamma receptor Ia)
- NUP214 (nucleoporin 214)
- PARVB (parvin beta)
- IL10RA (interleukin 10 receptor subunit alpha)
- SMOX (spermine oxidase)
- PPARG (peroxisome proliferator activated receptor gamma)
- CLU (clusterin)
- BCAP31 (B cell receptor associated protein 31)
- TMEM158 (transmembrane protein 158)
- FOS (Fos proto-oncogene, AP-1 transcription factor subunit)
- MAP2K3 (mitogen-activated protein kinase kinase 3)
- THBS1 (thrombospondin 1)
- MXD1 (MAX dimerization protein 1)
- GABARAPL2 (GABA type A receptor associated protein like 2)
- ATP2B1 (ATPase plasma membrane Ca2+ transporting 1)
- BNIP3L (BCL2 interacting protein 3 like)
- BCL2L1 (BCL2 like 1)
- ADM (adrenomedullin)
- HBE1 (hemoglobin subunit epsilon 1)
- TPM1 (tropomyosin 1)
- DUSP6 (dual specificity phosphatase 6)
- MXI1 (MAX interactor 1, dimerization protein)
- KHSRP (KH-type splicing regulatory protein)
- SLC39A8 (solute carrier family 39 member 8)
- MMP9 (matrix metallopeptidase 9)
- PRDX2 (peroxiredoxin 2)
- SPINK1 (serine peptidase inhibitor Kazal type 1)
- PPP1R2 (protein phosphatase 1 regulatory inhibitor subunit 2)
- LILRB3 (leukocyte immunoglobulin like receptor B3)
- TRIB1 (tribbles pseudokinase 1)
- TUBB2A (tubulin beta 2A class IIa)
- ITGA2B (integrin subunit alpha 2b)
- DCAF11 (DDB1 and CUL4 associated factor 11)
- SERPINB2 (serpin family B member 2)
- EPB42 (erythrocyte membrane protein band 4.2)
- NPRL3 (NPR3 like, GATOR1 complex subunit)
- CDC34 (cell division cycle 34, ubiquitin conjugating enzyme)
- YBX3 (Y-box binding protein 3)
- HBD (hemoglobin subunit delta)
- TUBB (tubulin beta class I)
- FABP5 (fatty acid binding protein 5)
- CSH1 (chorionic somatomammotropin hormone 1)
- PADI2 (peptidyl arginine deiminase 2)
- MARCO (macrophage receptor with collagenous structure)
- CCL2 (C-C motif chemokine ligand 2)
- AQP3 (aquaporin 3 (Gill blood group))
- SELENBP1 (selenium binding protein 1)
- KLF6 (KLF transcription factor 6)
- ALAS2 (5'-aminolevulinate synthase 2)
- KIAA0319 (KIAA0319)
- DMTN (dematin actin binding protein)
- GUK1 (guanylate kinase 1)
- GNA13 (G protein subunit alpha 13)
- EREG (epiregulin)
- PDLIM7 (PDZ and LIM domain 7)

Gene list: 14522937-Table1
Study: PMID:14522937
Link: http://genesigdb.org/genesigdb/signaturedetail.jsp?signatureId=14522937-Table1
